Compound: PD208971
Species: Homo sapiens
Database: Probes & Drugs

Targets (5):
- NTRK2 (neurotrophic receptor tyrosine kinase 2): biochemical pActivity 5.17
- NTRK3 (neurotrophic receptor tyrosine kinase 3): biochemical pActivity 5.09
- NTRK1 (neurotrophic receptor tyrosine kinase 1): biochemical pActivity 4.96
- DDR1 (discoidin domain receptor tyrosine kinase 1): biochemical pActivity 5.17
- DDR2 (discoidin domain receptor tyrosine kinase 2): biochemical pActivity 5.06
